Organism: Rattus norvegicus
Source: miEAA, miRWalk GO mature

microRNAs (18):
- rno-let-7a-5p
- rno-miR-1-3p
- rno-miR-127-3p
- rno-miR-133a-3p
- rno-miR-15a-5p
- rno-miR-15b-5p
- rno-miR-16-5p
- rno-miR-18a-5p
- rno-miR-208a-3p
- rno-miR-21-5p
- rno-miR-24-3p
- rno-miR-290
- rno-miR-30a-5p
- rno-miR-30b-5p
- rno-miR-30c-5p
- rno-miR-30d-5p
- rno-miR-30e-5p
- rno-miR-322-5p

microRNA set: GO0006974 response to dna damage stimulus
